CTD Gene-Disease Associations
Organism: Homo sapiens
Source: Harmonizome
Disease-gene interactions from manually curated literature

## Anemia, Hemolytic, Congenital Nonspherocytic
Genes: TPI1, G6PD, NT5C3A

## MENTAL RETARDATION, ANTERIOR MAXILLARY PROTRUSION, AND STRABISMUS
Genes: SOBP

## Aland Island Eye Disease
Genes: CACNA1F

## ASTHMA-RELATED TRAITS, SUSCEPTIBILITY TO, 8
Genes: ASRT8

## Gamma aminobutyric acid transaminase deficiency
A gamma-amino butyric acid metabolism disorder that is characterized by a defect in the gene coding for gamma-aminobutyrate transaminase, which is responsible for catabolism of gamma-aminobutyric acid (GABA), an important, mostly inhibitory neurotransmitter in the central nervous system, into succinic semialdehyde. (Human Disease Ontology, DOID_0060174)
Genes: ABAT

## Transient Myeloproliferative Disorder of Down Syndrome
Genes: GATA1

## Pain Insensitivity, Congenital
Genes: SCN11A

## Malignant hyperthermia susceptibility type 2
Genes: MHS2

## CONGENITAL DISORDER OF GLYCOSYLATION, TYPE Iq
Genes: SRD5A3

## Photoparoxysmal Response 3
Genes: PPR3

## Charcot-Marie-Tooth disease, Type 2J
Genes: MPZ

## SPONDYLOPERIPHERAL DYSPLASIA
Genes: COL2A1

## Spinal Muscular Atrophies of Childhood
A spinal muscular atrophy that is associated with the survival of motor neuron protein. (Human Disease Ontology, DOID_0060160)
Genes: SMN2, SMN1

## Cardiomyopathy, Dilated, 1E
Genes: SCN5A

## Charcot-Marie-Tooth Disease, Dominant Intermediate B
Genes: DNM2

## Hip Dysplasia, Beukes Type
Genes: BHD

## Pyridoxamine 5-Prime-Phosphate Oxidase Deficiency
Genes: PNPO

## Frontometaphyseal dysplasia
Frontometaphyseal dysplasia (FMD) is a form of frontootopalatodigital syndrome (see this term), characterized by anomalous ossification and skeletal patterning of the axial and appendicular skeleton, severe facial dysmorphism and conductive and sensorineural hearing loss. (Orphanet Rare Disease Ontology, Orphanet_1826)
Genes: FLNA

## CATARACT 4, MULTIPLE TYPES
Genes: CRYGD

## Deafness, Autosomal Dominant 11
Genes: MYO7A

## Proteus Syndrome
OMIM mapping confirmed by DO. [SN]. (Human Disease Ontology, DOID_13482)
Genes: PTEN

## MULTIPLE SYNOSTOSES SYNDROME 1
Genes: NOG

## MENTAL RETARDATION, X-LINKED, SYNDROMIC, RAYMOND TYPE
Genes: ZDHHC9

## Mullerian Aplasia and Hyperandrogenism
Genes: WNT4

## Hypothyroidism, Congenital, Nongoitrous, 4
Genes: TSHB

## SPONDYLOCOSTAL DYSOSTOSIS 3, AUTOSOMAL RECESSIVE
Genes: LFNG

## Canavan Disease
OMIM mapping confirmed by DO. [SN]. (Human Disease Ontology, DOID_3613)
Genes: ASPA

## Tetra-amelia autosomal recessive
Genes: WNT3

## D-BIFUNCTIONAL PROTEIN DEFICIENCY
Genes: HSD17B4, ACAA1

## Aneurysm, Intracranial Berry, 1
Genes: ANIB1

